# 3-oxoadipyl-CoA thiolase activity

Organism: Candida parapsilosis CDC317
Source: Gene Ontology annotations
Aspect: molecular function
Evidence codes: IMP mutant phenotype; TAS traceable author statement

Catalysis of the reaction: succinyl-CoA + acetyl-CoA = CoA + 3-oxoadipyl-CoA.

Genes annotated directly (1):
- OCT1: enables, TAS PMID:27707801; IMP PMID:34089318

Identifier: GO:0033812
Parent terms: is a acetyl-CoA C-acyltransferase activity
